Organism: Homo sapiens
Source: miEAA, miRBase Seed family mature

microRNAs (1):
hsa-miR-92b-5p

microRNA set: GGGACGG
